IVIC syndrome
Mus musculus, Alliance of Genome Resources disease annotations

A syndrome characterized by radial ray defect of variable severity, mixed congenital hearing loss, mild thrombocytopenia, and external ophthalmoplegia that has material basis in heterozygous mutation in the SALL4 gene on chromosome 20q13.2.

Identifier: DOID:0111381
Synonyms: Instituto Venezolano de Investigaciones Cientificas syndrome; oculo-oto-radial syndrome; oculootoradial syndrome; OORS; radial ray defects, hearing impairment, external ophthalmoplegia, and thrombocytopenia
Parent terms: is a autosomal dominant disease; is a imperforate anus; is a thrombocytopenia; is a syndrome; is a ophthalmoplegia; is a Congenital Hand Deformities; is a Bilateral Hearing Loss
Evidence codes: IEA electronic annotation

Associated genes (1):
- Sall4 (spalt like transcription factor 4): implicated via orthology, IEA based on SALL4 (Hsa)
